autosomal dominant intellectual developmental disorder 11
Drosophila melanogaster, Alliance of Genome Resources disease annotations

An autosomal dominant intellectual developmental disorder that has material basis in an autosomal dominant mutation of the EPB41L1 gene on chromosome 20q11.23.

Identifier: DOID:0070041
Synonyms: autosomal dominant mental retardation 11; autosomal dominant non-syndromic intellectual disability 11; chromosome 20q11-q12 deletion syndrome; EPB41L1-RELATED CONDITION; INTELLECTUAL DISABILITY, AUTOSOMAL DOMINANT 11; MRD11
Parent terms: is a autosomal dominant intellectual developmental disorder
Evidence codes: IEA electronic annotation

Associated genes (1):
- cora (coracle): implicated via orthology, IEA based on EPB41L1 (Hsa)
